Organism: Homo sapiens
Source: Enrichr library DepMap CRISPR GeneDependency CellLines 2023
Set type: genes whose CRISPR knockout reduces the fitness of a cancer cell line
Resource: https://depmap.org/

Genes (337):
LRP5, MIB1, ZFP36L2, CIT, PCNX3, TKT, FAM117A, TIPRL, VPS45, ELOF1, ZNF91, AP3B1, PTTG1, ZNF587, FUBP1, DLST, ICE2, POLE4, SLC25A1, OGFR, YAP1, ATIC, ADAT3, SMARCA4, MRPL23,
MXRA7, CDIN1, TFAP4, MRPS28, PTBP1, HAPSTR1, NCOA4, HNRNPA1L2, NDUFA6, MRPS7, SDHAF2, MRPS26, HAO2, CCDC12, RBSN, CYB5R4, CAMLG, WARS2, COG2, CERS2, C9orf78, TRAPPC2L, SLC25A5, MRPL3, RTN4R,
STRC, SOS1, COA7, IGLL5, USP18, DGCR6L, RAB10, EARS2, ZNF205, LGALS9, CCNL2, RNF115, ACACA, YTHDF2, SPTSSA, COA5, ANKRD49, RRAGC, SELENOP, ZNF622, SMS, CPAMD8, RSPH9, PHGDH, ARMC5,
NPEPPS, COMMD6, HTT, UMPS, SDHB, ADSS2, TMSB10, TFAP2A, LST1, GSTM3, NFYA, STX4, CUL2, TTYH2, DARS2, NPB, PGPEP1, MTHFD1, SNRNP48, TAF6L, TOX4, AP3D1, OR4C46, OR6C6, DNLZ,
STXBP3, RNF123, MPHOSPH8, MT1A, CBLL1, IRF2BP2, KCNA2, TOP3B, POLE3, TBC1D10C, TAF13, ZNF98, RAB7A, QRSL1, GFM1, KRAS, GET4, PFDN4, DROSHA, LIAS, NACA2, NSMCE2, MED7, H3-4, MRPL19,
MESD, SLC39A10, DNAJA1, GART, INTS14, LARP6, VTI1B, CTDSPL2, HMGN1, BRAT1, MRPL47, MEN1, ZRANB2, PPCS, TMEM167A, DPH6, PAK2, DPH1, RRAGA, CHCHD3, PIK3R4, UQCC2, RABIF, KCNA10, MIMS1,
MRPS35, UBE2V1, CYB5B, SCGB2A1, ZNF143, BSN, AIFM3, RGP1, VPS52, MATN1, NDUFS1, HSD17B12, GET1, RPRD1B, COASY, SINHCAF, RBM5, CXCL2, UQCRQ, WDR73, COXFA4, COQ2, CTBP2, KIAA2013, LARS2,
KPNA2, PPIH, FOSL1, FASN, RALGAPA1, LCMT1, EDC4, ALG10B, BLM, DPY30, RFK, FPGS, RING1, HCRTR1, UQCRB, MRPS25, ATF7, NDUFA8, HNRNPA1, SSBP3, SPATA31A7, TACC3, FAM185A, LRRC37A2, ENO1,
NDUFS2, UBAP2L, SFTA2, RAB14, TEDC2, MRPL14, SCARF2, KCND3, RNH1, KAT2A, EAF1, ARHGEF7, HAP1, SCAND1, PARS2, SLMAP, RNF40, PNRC2, H4C16, AIFM1, SSBP1, GLMN, SERPIND1, H3C11, COQ5,
EPC2, PALB2, PEX26, MPHOSPH6, SHOC2, EMC1, OR4N2, LSM14A, MED15, LENG8, CIAO2A, PDHB, RBM12, FARS2, LCE1B, SLC25A26, MBTPS2, VPS39, MRPS30, ANKRD11, USE1, KMT2A, MTA2, RCC1L, TUBE1,
ORC3, PKN2, CNOT2, NUTM2A, CRTC2, PDCD5, TRA2A, ZNF280A, ATP13A1, RELA, TSC2, DNAI7, SETD2, CTSW, MRPS18B, PXN, MTMR6, ASH2L, DHODH, GOLGA6D, MRE11, EIPR1, CYC1, OR4D9, MEAF6,
SLC7A5, RMI2, CD2BP2, BAMBI, APRT, CD101, NDUFAF6, TGIF1, ACTR5, HSD17B10, SDHA, VPREB1, NDUFAF4, KCTD9, GRM2, RNF212B, CENPP, TEFM, TTC7A, NUP58, SLC22A17, RPL41, ZNF687, NR2C2AP, SNX32,
NDUFB8, COX6C, HEMK2, TUBD1, FCHO2, EGFR, ACD, STT3A, SNAP29, YEATS2, PFAS, MRPS2, LCE4A, OST4, STAT5A, PC, RANBP1, GAB2, AHCYL1, GCSH, FIS1, TWNK, EFR3A, NDUFA9, CA5A,
RAB6A, MRPS18C, MRPS6, TSPYL5, TADA3, RBM10, TEN1, IMPDH2, POLG2, ABHD17A, KATNB1, ESRP2

Set: SNU-478
